# MIGRAINE

Organism: Homo sapiens
Source: Enrichr library ClinVar 2025
Set type: genes associated with a disease
Resource: https://www.ncbi.nlm.nih.gov/clinvar/

Genes (9):
- ATP1A2 (ATPase Na+/K+ transporting subunit alpha 2)
- CACNA1A (calcium voltage-gated channel subunit alpha1 A)
- EDNRA (endothelin receptor type A)
- ESR1 (estrogen receptor 1)
- KCNK18 (potassium two pore domain channel subfamily K member 18)
- NOTCH3 (notch receptor 3)
- SCN1A (sodium voltage-gated channel alpha subunit 1)
- SCN5A (sodium voltage-gated channel alpha subunit 5)
- TAB2 (TGF-beta activated kinase 1 (MAP3K7) binding protein 2)
